# oropharynx cancer

Organism: Homo sapiens
Source: Rat Genome Database disease ontology annotations
Evidence codes: HEP high-throughput expression pattern; IDA direct assay; IEP expression pattern

A pharynx cancer that is located in the oropharynx.

Genes annotated directly (3):
- CXCL8 (C-X-C motif chemokine ligand 8): HEP PMID:31452775
- ERN1 (endoplasmic reticulum to nucleus signaling 1): disease progression, IEP PMID:31187548
- MIR155 (microRNA 155): treatment, IDA PMID:28347920

Further genes annotated to more specific terms (117):
- CDH1 (cadherin 1)
- CCND1 (cyclin D1)
- ARID4B (AT-rich interaction domain 4B)
- MAGI1 (membrane associated guanylate kinase, WW and PDZ domain containing 1)
- EN1 (engrailed homeobox 1)
- JAK3 (Janus kinase 3)
- EFHD1 (EF-hand domain family member D1)
- UCHL1 (ubiquitin C-terminal hydrolase L1)
- SMC1A (structural maintenance of chromosomes 1A)
- BCOR (BCL6 corepressor)
- MYCBP (MYC binding protein)
- KANSL1 (KAT8 regulatory NSL complex subunit 1)
- NOTCH1 (notch receptor 1)
- FOXP2 (forkhead box P2)
- SERPINF1 (serpin family F member 1)
- PYGB (glycogen phosphorylase B)
- MAGI2 (membrane associated guanylate kinase, WW and PDZ domain containing 2)
- ASPM (assembly factor for spindle microtubules)
- GINS2 (GINS complex subunit 2)
- IL17RD (interleukin 17 receptor D)
- FGFR4 (fibroblast growth factor receptor 4)
- H1-4 (H1.4 linker histone, cluster member)
- MYCN (MYCN proto-oncogene, bHLH transcription factor)
- MGA (MAX dimerization protein MGA)
- TOP2A (DNA topoisomerase II alpha)
- ATR (ATR checkpoint kinase)
- SMARCB1 (SWI/SNF related BAF chromatin remodeling complex subunit B1)
- NTRK3 (neurotrophic receptor tyrosine kinase 3)
- EP300 (EP300 lysine acetyltransferase)
- PDZK1 (PDZ domain containing 1)
- KAT6A (lysine acetyltransferase 6A)
- DTX4 (deltex E3 ubiquitin ligase 4)
- FAT1 (FAT atypical cadherin 1)
- KDM6B (lysine demethylase 6B)
- TLK1 (tousled like kinase 1)
- NSD1 (nuclear receptor binding SET domain protein 1)
- ISYNA1 (inositol-3-phosphate synthase 1)
- ERBIN (erbb2 interacting protein)
- HNF1A (HNF1 homeobox A)
- KMT2C (lysine methyltransferase 2C)
- BRD1 (bromodomain containing 1)
- STAG3L1 (STAG3 cohesin complex component like 1 (pseudogene))
- KRT5 (keratin 5)
- INSRR (insulin receptor related receptor)
- XRN2 (5'-3' exoribonuclease 2)
- AQP1 (aquaporin 1 (Colton blood group))
- ARID1A (AT-rich interaction domain 1A)
- ESPL1 (extra spindle pole bodies like 1, separase)
- ZIM2 (zinc finger imprinted 2)
- MARK2 (microtubule affinity regulating kinase 2)
- MARCKS (myristoylated alanine rich protein kinase C substrate)
- NETO2 (neuropilin and tolloid like 2)
- FANCM (FA complementation group M)
- IRX4 (iroquois homeobox 4)
- XAGE1A (X antigen family member 1A)
- RBFOX2 (RNA binding fox-1 homolog 2)
- FANCA (FA complementation group A)
- BCORL1 (BCL6 corepressor like 1)
- FGFR2 (fibroblast growth factor receptor 2)
- CMTR2 (cap methyltransferase 2)
- FGFR3 (fibroblast growth factor receptor 3)
- BCL11A (BCL11 transcription factor A)
- MORF4L1 (mortality factor 4 like 1)
- ITGB4 (integrin subunit beta 4)
- GAS6 (growth arrest specific 6)
- JAG1 (jagged canonical Notch ligand 1)
- SOX11 (SRY-box transcription factor 11)
- PRKDC (protein kinase, DNA-activated, catalytic subunit)
- MIER2 (MIER family member 2)
- SMARCA2 (SWI/SNF related BAF chromatin remodeling complex subunit ATPase 2)
- CNTN6 (contactin 6)
- SOX4 (SRY-box transcription factor 4)
- SLC24A3 (solute carrier family 24 member 3)
- SLC7A5 (solute carrier family 7 member 5)
- KDM6A (lysine demethylase 6A)
- H2AC16 (H2A clustered histone 16)
- SMARCE1 (SWI/SNF related BAF chromatin remodeling complex subunit E1)
- FGF16 (fibroblast growth factor 16)
- TP53 (tumor protein p53)
- MAP2K2 (mitogen-activated protein kinase kinase 2)
- MAML3 (mastermind like transcriptional coactivator 3)
- PCSK1N (proprotein convertase subtilisin/kexin type 1 inhibitor)
- FOXO3 (forkhead box O3)
- HRAS (HRas proto-oncogene, GTPase)
- BRCA1 (BRCA1 DNA repair associated)
- UHRF1 (ubiquitin like with PHD and ring finger domains 1)
- BAP1 (BRCA1 associated deubiquitinase 1)
- KRT15 (keratin 15)
- HOMER3 (homer scaffold protein 3)
- ATRX (ATRX chromatin remodeler)
- GUCY1A1 (guanylate cyclase 1 soluble subunit alpha 1)
- CREBBP (CREB binding lysine acetyltransferase)
- DTL (denticleless E3 ubiquitin protein ligase adapter)
- PTEN (phosphatase and tensin homolog)
- ARID2 (AT-rich interaction domain 2)
- SLC3A2 (solute carrier family 3 member 2)
- VCAN (versican)
- SETD2 (SET domain containing 2, histone lysine methyltransferase)
- ST3GAL4 (ST3 beta-galactoside alpha-2,3-sialyltransferase 4)
- GAS2 (growth arrest specific 2)
- MTUS1 (microtubule associated scaffold protein 1)
- JMJD1C (jumonji domain containing 1C)
- DAPK1 (death associated protein kinase 1)
- SRCAP (Snf2 related CREBBP activator protein)
- MECOM (MDS1 and EVI1 complex locus)
- ATM (ATM serine/threonine kinase)
- NFIB (nuclear factor I B)
- PIK3CA (phosphatidylinositol-4,5-bisphosphate 3-kinase catalytic subunit alpha)
- FBXW7 (F-box and WD repeat domain containing 7)
- STAT3 (signal transducer and activator of transcription 3)
- MYBL1 (MYB proto-oncogene like 1)
- MYB (MYB proto-oncogene, transcription factor)
- SON (SON DNA and RNA binding protein)
- ARID5B (AT-rich interaction domain 5B)
- MLC1 (modulator of VRAC current 1)
- IGFBP2 (insulin like growth factor binding protein 2)
- WNT5B (Wnt family member 5B)

Identifier: DOID:8557
Synonyms: cancer of oropharnyx; cancer of the oropharynx; malignant neoplasm of oropharynx; malignant oropharyngeal tumor; malignant tumor of oropharynx; malignant tumour of mesopharynx
Parent terms: is a pharynx cancer; is a Oropharyngeal Neoplasms
Child terms with annotated genes: oropharyngeal squamous cell carcinoma (1); tonsil cancer (118)
